Organism: Bos taurus
Source: Gene Ontology annotations
Aspect: biological process
Evidence codes: IEA electronic annotation

Genes annotated directly (1):
- LCT (lactase): involved in, IEA

GO term: quercetin catabolic process
The chemical reactions and pathways resulting in the breakdown of quercetin.
Identifier: GO:1901733
Synonyms: quercetin breakdown; quercetin catabolism; quercetin degradation
Parent terms: is a flavonoid catabolic process; is a flavone metabolic process
